# mitochondrion morphogenesis (GO:0070584)

Organism: Drosophila melanogaster
Source: FlyEnrichr library GO Biological Process GeneRIF
Set type: genes linked to the term through PubMed papers that mention both

Genes (10):
MCU, polo, 192347, Miro, Dhc64C, sra, milt, knon, sgg, Pink1
